detection of chemical stimulus involved in sensory perception of pain
Drosophila melanogaster, Gene Ontology annotations

The series of events involved in the perception of pain in which a chemical stimulus is received and converted into a molecular signal.

Identifier: GO:0050968
Synonyms: perception of pain, detection of chemical stimulus; perception of pain, sensory detection of chemical stimulus; perception of pain, sensory transduction of chemical stimulus; sensory detection of chemical stimulus during perception of pain; sensory transduction of chemical stimulus during perception of pain
Parent terms: is a detection of chemical stimulus involved in sensory perception; part of sensory perception of pain
Aspect: biological process
Evidence codes: IBA biological aspect of ancestor; IMP mutant phenotype

Genes annotated directly (5):
- ppk26 (pickpocket 26): involved in, IMP PMID:36319833; IMP PMID:41045928
- TrpA1 (Transient receptor potential cation channel A1): involved in, IMP PMID:20237474; IBA
- ppk19 (pickpocket 19): involved in, IMP PMID:36319833
- ppk30 (pickpocket 30): involved in, IMP PMID:36319833
- ppk (pickpocket): involved in, IMP PMID:36319833; IMP PMID:41045928
